GO term: interleukin-18 receptor binding
Species: Mus musculus
Database: Gene Ontology annotations
Description: Binding to an interleukin-18 receptor.
Identifier: GO:0045515
Parent terms: is a cytokine receptor binding
Aspect: molecular function
Evidence codes: IEA electronic annotation; ISO sequence orthology; ISS sequence or structural similarity

Genes annotated directly (1):
- Il18 (interleukin 18): enables, ISS; IEA; ISO
